# ventral posterior parvicellular nucleus

Organism: Mus musculus
Source: Enrichr library Allen Brain Atlas
Set type: genes expressed above or below the brain average in a brain structure
Resource: http://www.brain-map.org/

Up-regulated or higher (301):
Abhd12b, Abhd16b, Acsl3, Acvr2b, Adamts15, Adamts19, Adarb1, Adarb2, Adgra1, Adgrf5, Adra2b, Aebp1, Afap1, Agfg1, Agrn, AIM1, Akr1e1, Alk, Alpi, Amotl1, Anapc7, Ankrd34c, Apbb2, Apol6, Apold1,
Arhgap28, Arhgap29, Arhgap6, Arid5a, Arl3, Arsj, Avpi1, Avpr1a, B4galt5, Batf, Bbx, Bnip2, C15ORF26, C17ORF53, C17ORF74, C2ORF88, C9ORF117, C9ORF142, Cacna1c, Cacnb2, Cacng4, Cacng5, Cbln4, Cbx8, Ccdc134,
Ccdc136, Ccl4, Cdc25c, Ceacam20, Cemip2, Cenpk, Ces5a, Cftr, Chaf1b, Chd1l, Chst8, Cib3, Clmn, Cnksr3, Col15a1, Coro2a, Creg1, Crybb3, Ctla4, Cxcl5, Ddah1, Ddhd1, Ddx28, Cit, Dio1,
Dipk1c, Dnaaf19, Dnai3, Dus4l, Efna4, Egr4, Eml1, Eml3, Entrep1, Hlf, Epha1, Ero1b, Esyt2, Etfdh, Extl3, F2r, Fah, Fam20c, Fastkd2, Fbxo36, Fgf16, Fhdc1, Fn3k, Fras1, Frmd4a,
Fryl, Gabbr2, Gabra4, Galk2, Gc, Rgs16, Gdf11, Gdpd5, Gjc1, Gml, Gpat2, Gpr12, Gpr153, Gpr22, Gpr4, Grid2ip, Grm1, Gss, Gtf2ird1, Guca2a, Hexim1, Hmmr, Hmx3, Hrh3, Hsd17b1,
Ifi35, Ift57, Il12a, Il1b, Il9r, Iqck, Irag1, Irf8, Itgb1bp1, Iyd, Kcna4, Kcnc2, Kcnj12, Kcnj2, Kcnj9, Kdelr2, KIAA1407, Klf6, Klk10, L1cam, Lcn8, Lef1, LHFP, Lhfpl2, Lif,
Lrrc8b, Lrtm2, Lss, Lypd6, Lyplal1, Mafk, Magee2, Maob, Marchf3, Marco, Mark4, Meox2, Mex3c, Mgst3, Mif4gd, Mitf, Mmp15, Mrgprd, Mrps28, Ms4a8a, Myo1b, Myom1, Nags, Neurl2, Nhlh2,
Nin, Nrip3, Nt5dc3, Ntng1, Ogg1, Opn3, Oprm1, Or14j1, Or8d4, Ormdl1, Osbpl3, Osbpl5, Paqr8, Pdp1, Pgk2, Pkmyt1, Plcb4, Plekhg1, Ppard, Ppm1n, Ppp2r5d, Ppp4r4, Prap1, Prdx4, Prkcd,
Prkch, Prox1, Prr18, Prss37, Pstpip1, Ptk6, Ptpn3, Ptpn4, Ptpn7, Rab37, Rad50, Ramp3, Rasl11a, Rem1, Rgs8, Rhou, Rims2, Rims3, Ripply2, Rora, Rrad, Rreb1, Rttn, Samd5, Sash1,
Scgb1a1, Scube2, Sdk2, Secisbp2l, Septin10, Sh3d19, Sh3kbp1, Shc1, Shc3, Shisa6, Shisa9, Shisal1, Siglecl1, Slc23a2, Slc25a37, Slc26a3, Slc29a1, SLC35E2B, Slc40a1, Slc6a16, Slc7a6os, Slitrk3, Slitrk6, Snapc5, Snx29,
Socs6, Spock3, Sptlc2, Srgap1, Srpk3, Srxn1, St3gal4, Styxl2, Suv39h2, Syde2, Syt9, Tanc1, Tbc1d14, Tbc1d25, Tcf7l2, TCTE3, Tecta, Tektl1, Tent5d, Tfcp2l1, Tgds, Tgfb1, Th, Timp3, Tlcd4,
Tln2, Tlr9, Tmem163, Tmem41a, Tnnt1, Trpm2, Trpm6, Tspan14, Ttc19, Uros, Vangl1, Vav3, Vgll1, Xylt2, Ybey, Ywhaq, Zdhhc11, Zdhhc22, Zfp385b, Zfp423, Zfp428, Zfp467, Zfp579, Zfp804a, ZNF585A,
Zscan5b

Down-regulated or lower (300):
A4gnt, Aadacl4, Abcc6, Acp3, Acsm4, Acsm5, Acvr2a, Adgra3, Adgrf4, Agfg2, Ahdc1, Aif1l, Aldh16a1, Ampd1, Ano9, Aox1, Apob, Arhgap17, Arhgap20, Arhgap9, Arhgef26, Arl11, Arl14, Armc3, Asb10,
Asf1b, Atad2, Atp10b, Barx1, Baz1a, Bcl2l10, Bcl9l, Best2, Bhmt, Bloc1s3, Blzf1, Btk, Bzw2, C17ORF67, C19ORF40, C1ORF115, C1ORF228, C1qtnf3, C3, C4ORF22, C8ORF58, C9ORF9, Cadps2, Caln1, Casp8,
Cbx2, Ccdc125, Ccdc126, Ccdc182, Ccl2, Ccl22, Cd300e, Cdh26, Cdkl4, Cenpn, Cep192, Cep350, Cep57l1, Cetn1, Cfap65, Cflar, Cgn, Chst15, Ckap2l, Cldn23, Cln8, Cndp1, Cog8, Cox17, Ctbp2,
Ctsz, Ctxn1, Cwf19l1, Cxcr5, Cygb, CYP4A11, Dkkl1, Dlgap2, Dmbx1, Dmrt1, Dnase2a, Dpep1, Dpp3, Dpt, Dtna, Ebf4, Ecm2, Eif1ax, Eif2ak1, Elp4, Ephx1, Fabp6, Fbln5, Fbxo16, Fbxo40,
Fmo5, Foxf1, Foxs1, Frat2, Frem1, Fundc1, Fuz, Fxyd3, G6pc2, Gab2, Gcsh, Gdf9, Gen1, Gmppa, Gmppb, Gp6, Gphb5, Gpr87, Gprasp3, Gpx1, Grk1, Grxcr1, Gtsf1l, Gucy2d, H2bc7,
Hao1, Has1, Hc, Hdac1, Hes2, Hpcal1, Hsd11b2, Hsd3b1, Hspb2, Ifi204, Ifna4, Ifnk, Ifrd2, Ift46, Il2rb, Insrr, Irgm1, Itih2, Kcnk13, Kdm5c, KIAA0825, KIAA1522, Klhdc8b, Klhl8, Krt39,
Krt6b, Laptm4b, Las1l, Layn, Ldoc1, Lifr, LOC100652824, Loxl1, Lrrc1, Lrrc8e, Mad2l1, Maml3, Mcoln3, Mdk, Med20, Mei1, Mesp1, Mlx, Mmp3, Mrpl24, Msgn1, Pip, Muc6, Mylpf, Myo7a,
Nagpa, Ndst3, Neto2, Neu2, Neurl1a, Nkain3, Nubpl, Nudt22, Nup37, Nxn, Odad4, Olfm4, Otop1, Otor, Oxa1l, Palmd, Pals1, Parp4, Pcgf6, Pck1, Pdzk1, Pdzrn3, Peli2, Pgd, Pggt1b,
Pkib, Pla2g4f, Pola2, Pold3, Polr2b, Pop5, Ppil4, Ppil6, Ppp2r1b, Prkd2, Prss22, Psmb8, Psmd12, Qrfp, Radil, Rapgef4, Rassf1, Raver1, Rbm47, Rbp1, Rftn2, Rgs1, Rgs14, Rps18, Rps20,
RPS4Y1, Rps6ka2, Rsad2, Rspo2, S100a3, S100a4, Satl1, Scg3, Sdc4, Sdr42e1, Sec14l3, Sephs2, Septin6, SERHL2, Serpina7, Sfrp1, Sgpp1, Sgsh, Sh2d4a, Slc16a11, Slc18a1, SLC22A25, Slc34a3, Slc35d2, Slc4a1,
Slc5a11, Slc5a6, Slc7a14, Slc9a9, Smurf2, Sntn, Spef2, Sptlc3, Srd5a2, Stard13, Stk32a, STRA13, Taar2, Tada1, TAS2R7, Tbxa2r, Tex101, Tfap2b, Tg, Tktl2, Tm4sf4, Tmcc3, Tmem128, Tmem135, Tmem178,
Tmem219, Tmem45a, Tmtc1, Trpc5, Tstd1, Ttc28, Ttll3, Ttpa, Ttr, Txnip, Ube2d2a, Ube2g2, Ubxn4, UGT2B7, Vps13c, Xtbd1, Xylb, Ybx2, Zdhhc3, Zfand2b, Zfp382, Zfp618, Zfp711, Zmym1, ZNF184
